# COX7A2

Organism: Homo sapiens
Source: miEAA, NPInter mature

microRNAs (30):
- hsa-miR-133b
- hsa-miR-133a-3p
- hsa-miR-3168
- hsa-miR-383-5p
- hsa-miR-449a
- hsa-miR-3074-3p
- hsa-miR-449b-3p
- hsa-miR-3136-5p
- hsa-miR-548b-3p
- hsa-miR-186-3p
- hsa-miR-34b-3p
- hsa-miR-449c-3p
- hsa-miR-4330
- hsa-miR-423-3p
- hsa-miR-224-3p
- hsa-miR-361-3p
- hsa-miR-2115-3p
- hsa-miR-3192-5p
- hsa-miR-548u
- hsa-miR-3160-3p
- hsa-miR-34c-3p
- hsa-miR-34a-3p
- hsa-miR-4314
- hsa-miR-4311
- hsa-miR-935
- hsa-miR-374a-3p
- hsa-miR-1283
- hsa-miR-143-3p
- hsa-miR-640
- hsa-miR-582-3p
